Organism: Homo sapiens
Source: ChEA3, GTEx co-expression library
Content: the 300 genes whose expression follows the factor's most closely across GTEx samples

Co-expressed genes (300):
ZIC3, ZIC2, ZIC5, MYT1, VSX1, ADAM22, SRRM4, SRRM3, CNPY1, ZIC4, TMEM145, EN2, PPFIA4, TIAM1, KCNC1, KCNK9, CHN2, TRIM67, ALS2, CACNA1A, TMEM178A, TRIM9, SLC35F4, CAMK4, FSTL5,
BARHL2, SCN2A, MMP24, GPR137C, GABRD, MEGF11, GRIN2C, CLVS2, ZBTB18, CCDC175, GRIK2, NEUROD1, GABRA6, KCND2, CA10, GRM1, NRXN2, ETV1, CRTAM, AKAIN1, SLC8A2, CAMKK2, MTCL1, ZFYVE28, UNCX,
ELAVL3, STXBP5L, XKR7, ENO2, TFAP2E, SHF, CBLN1, MIR124-1HG, TMEM266, ZIC1, CALN1, STRC, NPTX1, RBFOX3, PRRT2, SPTBN4, TMEM132E, FGF17, KCTD2, RNF112, DIRAS2, PAK5, NEUROD2, AMER3, BARHL1,
GRM4, CKMT1B, SYT2, DISP2, PRR35, CDH22, PCLO, PKD1, ADAM11, SRGAP3, PCDHGC4, LINC02054, SH3GL2, SLC6A7, CACNG2, MTCL2, RIT2, TMC2, IGLON5, TLX3, GRIA4, CBLN3, KCNA1, NRXN3, SYT4,
GALNT9, TMEM151B, TRPM3, TUBB4A, PURG, WSCD2, MCF2L, OIP5-AS1, RGS11, ZNF521, MICAL2, PHEX-AS1, ZNF382, UBAP1L, RIMS1, NREP, ABCG4, ANK3, STXBP1, LZTS3, ATP6V1G2, KIAA0513, FAM131C, PLK5, SAMD14,
UNC80, CARMIL3, SLC12A5, PCDHA8, MDGA1, PSD3, KCNAB3, DAB2IP, IGSF21, ACAP3, OTX2, BRICD5, RHBDL1, LINC00304, SHISA8, TRIM3, CRTC1, CHD7, GACAT2, KIAA0087, PPIP5K1, PTPRR, RELN, TRIM46, PVALEF,
CDH18, OR1F1, DGCR5, IQSEC3, RAB26, ZP2, MAPK8IP3, GLCE, CERS5, GALNT13, SYNGR1, ZNF30, STX1B, CDH10, KLHL3, FAT2, GPR158, SALL2, CCNP, PPM1H, CCDC177, PKIB, MADD, YPEL4, LINC02010,
VPS53, ATP2B2, CACNB4, GOLGA7B, VAX2, CADM3, ZNF702P, MAST1, FBXO44, MAB21L1, FGF3, SNAP25, CNKSR2, VWC2, ADD2, CELSR3, SKOR1, RASGEF1C, OPCML, C14orf132, SPOCK2, FAM131B, HTR5A, NPFFR1, GPR83,
SCRT2, SYT9, NTM, C20orf204, POLR3F, CACNA1B, HECTD4, HPCAL1, PCDHA5, KCTD8, IGDCC3, NMNAT2, BSN, KCNT1, KCNJ3, RAB3IP, CAMK2B, GABRB2, GPR162, PDZD7, CLK4, SPTAN1, RASGRF1, RUFY2, RTN4R,
KCNK1, RPAP2, PRKCZ-AS1, LINC02693, LINC01772, PPP2R5B, CPLX2, KLC2, B4GALNT1, NDRG3, RAB37, BEND6, KRTAP5-AS1, LCN8, GRID2, TNFRSF25, NDRG4, ABLIM1, DNM3, FGF9, PWAR6, KCTD6, FAM241B, SEZ6, TLE2,
SBK1, LRRC74BNL, BRSK2, GRIPAP1, ARHGEF33, SNAP91, SSPOP, TDRKH-AS1, POLB, RIPPLY2, MAGEE2, LINC02552, FUT9, CROCCP3, ARHGAP21, BEGAIN, ADGRL1, AP3B2, L1CAM, MORN1, SYNE1, PCDHA11, GAS7, ADAM20P1, APBB1,
ARFGEF3, SLC35F3, C20orf203, CADPS2, GRAMD1B, SPOCK1, CLASP2, SCRN1, TRIM11, CNTN6, PISD, KLC1, AJM1, SLC22A31, NHLH2, RNF144A, PCBP4, ARK2C, TBC1D24, APBA2, CLSTN1, ZNF157, ACTL6B, PLEKHD1, ASIC3

Transcription factor: PAX6 (paired box 6)
